Set: OPM-2
Species: Homo sapiens
Database: Harmonizome dataset COSMIC Cell Line Gene Mutation Profiles
Set type: cell line
Association: gene-cell line associations by mutation of gene in cell line
Measurement: gene mutation by data aggregation

Genes (719):
ABCA4 ABCG5 ACBD4 ACP6 ACRBP ACTN2 ADAMTS18 ADAMTS3 ADAMTS5 ADARB2 ADCY10 ADCY9 ADD1 ADD3 ADGRV1 ADPRHL1 ADRM1 AEBP1 AGMO AGRN AGT AHNAK2 AIF1L AIRE AKR1C1
ALDH1L1 ALPP AMH ANK1 ANK3 ANKRD20A4P ANKRD30B ANO2 AP2A2 APBA3 APBB1 APC2 APLF APOB APOC2 ARAP2 ARG2 ARHGAP24 ARHGAP30 ARHGDIG ARHGEF1 ARHGEF25 ARHGEF26 ARHGEF3 ARID5A
ARPC3 ARPP21 ARSG ASIC3 ASPM ASTN2 ASXL2 ASXL3 ATAD2 ATG2A ATG2B ATP10A ATP11A ATP11C ATP13A4 ATP1A2 ATP2A3 ATP2B3 ATP6AP1 ATP7A ATP8B1 ATXN3 B3GNT4 BAD BANK1
BARHL2 BAZ2B BCHE BCO1 BICD1 BLTP3A BRD4 BTD C1RL CACFD1 CACNA1E CACNA2D1 CACNG5 CACUL1 CAMTA1 CAPRIN2 CARD10 CARD6 CARMIL1 CASP8AP2 CBLIF CCDC150 CCDC27 CCDC87 CCSER1
CD163L1 CD44 CDC20B CDC34 CDH6 CDK3 CDKL2 CDKN2A CDS1 CDX4 CEACAM16 CEP350 CFAP45 CFAP92 CFHR5 CHD4 CHD9 CHMP2B CHPF CHST8 CIC CILK1 CLCN7 CLEC16A CLEC4F
CMTM4 CNTNAP5 COL6A3 COL9A1 COPS7B CPSF1 CPTP CSPG4 CYLD CYP27A1 CYP3A43 CYP4F3 DAPK1 DAPK3 DBNL DCPS DCTN4 DDO DDX20 DDX27 DDX53 DDX60 DENND2C DGAT1 DHRS7C
DHX37 DHX9 DIAPH2 DIAPH3 DICER1 DIRAS2 DIS3 DISP1 DLGAP2 DLX2 DNAAF1 DNAH10 DNAH14 DNAH3 DNAH7 DNAH9 DNAI3 DOCK1 DOCK4 DOT1L DPEP1 DPP7 DQX1 DRC4 DRC5
DRC8 DRD4 DST DTNB DUOX1 DUSP4 DVL1 DYNC2I1 ECPAS EDC4 EEF2K EFL1 EIF1AX ELN ELOA2 EML3 EML4 EP300 EP400 ERCC6L ERGIC2 ERI2 ETV5 EVI5L FAABTP
FAM171B FAM181B FAM47C FARP2 FAT3 FAT4 FBN2 FBXL15 FBXL22 FBXW10B FBXW5 FCGBP FFAR3 FGD5 FGFR3 FMN2 FOCAD FOLR3 FOXO4 FREM2 FRG1 FRMD1 FTMT FUT6 FXR1
FZD2 GAL3ST3 GALNTL6 GARIN5A GATA4 GBP1 GCAT GDI1 GFPT2 GGT1 GJB1 GJB7 GJC1 GLB1 GLP1R GLT1D1 GNAZ GOLGA3 GOLGA8J GON4L GPR156 GPR45 GRIK3 GRIN2A GRM5
GTF3C1 GTPBP3 H2AC20 H2BC18 H2BC7 HAS2 HEG1 HIP1R HIRIP3 HJV HK3 HMCN1 HMGXB3 HOMER1 HOXA13 HPD HTRA4 HYAL3 IGF1 IGF2R IL10RA IL17RA IL1RAPL1 IL2RB INPP5B
IQCH IRAK2 ISY1 ITGA6 ITGA7 ITGAV ITSN2 JCAD JMJD4 KANK4 KAT14 KAT8 KATNIP KCNB2 KCNH4 KCNJ5 KCNK2 KCNN3 KDM4B KDM4C KDM7A KIAA1217 KIAA1549 KIF13A KIF21A
KIF27 KIF4B KLB KLF13 KLF17 KLF7 KLHL1 KLHL14 KLHL18 KLHL33 KMT2C KMT2D KNL1 KPNB1 KRT14 KRT77 KRTAP5-2 KRTAP9-1 L1CAM LAMA1 LAMC1 LAMC2 LARGE1 LARP1B LCA5L
LGR6 LHB LIMCH1 LOC81691 LONP2 LPAR1 LRBA LRP1B LRP2 LRRC31 LRRC56 LRRC75A LRRK2 LTBP1 LYPD4 LYZL2 MAGI2 MAP4K4 MARCHF7 MARCO MATK MBTPS1 MCTP1 ME1 ME3
MEAK7 MEP1B MFGE8 MGAT4C MGST2 MIB1 MICU3 MINK1 MLLT10 MLXIP MMP13 MMS22L MPZL1 MRO MRPS18A MRTFA MSH6 MTREX MTRR MUC16 MUC20 MUC4 MUC5AC MUC5B MUC6
MUC7 MYBL2 MYH1 MYH13 MYH14 MYLIP MYO18B MYO1A MYO5B MYOF MYOM2 NBAS NBEAL1 NBPF10 NCOA5 NCOA6 NCOR1 NCOR2 NDST4 NEB NEBL NFASC NFAT5 NIBAN1 NIPSNAP1
NKAIN4 NLGN3 NLRC3 NLRC4 NLRP5 NMT1 NOS1 NOX3 NPAT NR1H3 NRAP NRCAM NSD3 NUDCD3 NUP98 NWD2 NXF3 OBSCN OPTC OR13F1 OR14J1 OR2H2 OR2J1 OR2J3 OR2M5
OR4K1 OR51M1 OR52D1 OR5AN1 OR5J2 OR5K4 OR6V1 OR7A10 OR8B12 OR9G1 OR9Q2 OTOP3 P3H4 PACS1 PADI4 PAK4 PAPLN PARVA PAX7 PCDH11X PCDHB10 PCDHB3 PCDHB6 PCDHB7 PCDHB8
PCDHGA6 PDE11A PDE4D PDGFRA PDILT PDZRN4 PEG3 PELI3 PGBD2 PHTF2 PI4KA PIK3C2B PLA2G15 PLA2G4E PLB1 PLCH2 PLCL1 PLEKHA7 PLEKHM1 PLEKHM2 PLIN4 PLXNC1 POTEJ PPAN PPAN-P2RY11
PPARG PPFIA3 PPL PPP1R13L PPP1R1B PPP1R9A PPP4R3B PRAMEF1 PRB1 PRDM7 PRICKLE4 PRKAG2 PRKCB PRKDC PRR11 PRR5L PRRC2B PRRT3 PRSS53 PRUNE2 PSAPL1 PSG8 PSTPIP2 PTGFR PYCR2
PYHIN1 QSOX2 RAB11FIP1 RAB13 RAD54L2 RAPGEF2 RAPGEF3 RAPH1 RASIP1 RASSF4 RAVER1 RCHY1 RFPL2 RFTN1 RFX7 RHAG RIF1 RIMS1 RNF157 ROBO2 RP1 RPL29P12 RSPH3 RSPO1 RTL3
RTP1 RUNX1T1 RXFP4 RYR1 RYR2 SACK1A SACK1D SAFB2 SARAF SASH3 SCARF1 SCG3 SCGB1C1 SCO1 SDK1 SDK2 SEL1L3 SERPINA6 SETDB1 SFRP2 SH2D3C SH3TC2 SKP2 SLC17A3 SLC20A2
SLC22A9 SLC25A1 SLC29A3 SLC35F2 SLC38A7 SLC38A9 SLC39A4 SLC4A3 SLC4A4 SLC5A2 SLCO1B7 SLFN12L SLITRK4 SLITRK5 SMAD2 SMG1 SMG6 SNCAIP SOHLH1 SPACA7 SPAG17 SPAG5 SPAG6 SPATC1 SPATS2
SPOCK1 SPTB SPZ1 SQSTM1 SRGAP1 SRGAP2 SRGAP3 SRRM4 SSC5D ST18 ST6GALNAC3 STAT4 STK11IP STK36 STRC STXBP5 STYXL2 SULF2 SUPV3L1 SYCE1 SYT14 SYT17 TACC2 TACC3 TANC2
TANGO6 TANK TAS2R1 TASOR TBC1D19 TBC1D30 TBCCD1 TCEA3 TCEAL4 TDRD6 TENM4 TENT5C TEX15 THBS1 THRA TIAM1 TJP1 TKTL1 TLCD3B TM2D2 TMCO4 TMED2 TMED6 TMEM106C TMEM131L
TMEM132C TMEM169 TMEM170B TMEM45B TMEM82 TMPRSS4 TNN TOM1L1 TP53 TP73 TPP1 TPTE2 TRADD TRAPPC10 TRDN TRIM39 TRIO TRO TROAP TRPM1 TRUB2 TSPAN1 TSPO TTBK2 TTC39A
TTC7B TTN TUBGCP2 TUT4 TUT7 TXLNA UBE2C UBE4B UBN1 UBR1 UBXN11 UGT2B28 UGT2B4 UNC45A UNC79 USP24 USP31 VCAN VDR VPS13A VPS16 WAC WDFY3 WDR24 WDR64
WDR81 WRN WSB2 XIRP1 ZBTB21 ZC2HC1C ZDHHC11B ZFP37 ZFYVE28 ZIM2 ZKSCAN7 ZMAT3 ZNF155 ZNF205 ZNF234 ZNF268 ZNF367 ZNF416 ZNF430 ZNF451 ZNF470 ZNF471 ZNF480 ZNF491 ZNF532
ZNF536 ZNF594 ZNF598 ZNF623 ZNF639 ZNF682 ZNF688 ZNF721 ZNF74 ZNF747 ZNF750 ZNF765 ZNF77 ZNF778 ZNF845 ZNG1A ZPLD1 ZSCAN32 ZSWIM8
